Organism: Caenorhabditis elegans
Source: WormEnrichr library GO Cellular Component AutoRIF
Set type: genes linked to the term through PubMed papers that mention both

Genes (52):
acer-1, brc-2, cdc-25.3, cgh-1, coh-3, cra-1, daf-16, daf-2, dhcr-24, dpy-21, dpy-27, dpy-30, ergo-1, F15E6.3, fem-3, flp-21, gfl-1, henn-1, him-17, him-3, him-8, hrde-1, htz-1, lin-28, lin-54,
lsy-27, mes-2, mes-3, mes-4, mes-6, metl-5, mys-1, ocr-2, pgl-1, pgl-3, pyr-1, rec-8, sea-2, set-1, set-2, set-4, sir-2.1, smc-4, smo-1, spe-44, sun-1, tiar-1, tra-2, xnd-1, xol-1,
xpf-1, zyg-12

Gene set: sex chromosome (GO:0000803)
